Mutilating hereditary sensory neuropathy with spastic paraplegia ORPHA:139578
Homo sapiens, Enrichr library Orphanet Augmented 2021

Set type: genes associated with a disease
Resource: http://www.orphadata.org/

Genes (101):
PHB1 OIP5 RCC1 MRTO4 CDC45 BRIX1 CDC25A NDC1 CCNB2 RFC4 RPP40 CCT6A POC1A CDCA5 MND1 CDCA2 AURKA KPNA2 PSMG1 PSMD14 PTTG1 KIF20A TARS1 CENPW ACTL6A
C1QBP RACGAP1 CDC25C NUF2 CDC6 NOLC1 GINS2 PRMT5 CEP55 UBE2T MCM3 CDK1 HSPA9 CDK4 PBK MCM4 MAD2L1 CCNB1 CDKN3 CTPS1 CENPN DKC1 TPX2 CDCA8 ZWINT
GTPBP4 ZWILCH CCT7 NCAPG NME1 RUVBL1 RAN CKS2 SAE1 CCT3 CCT5 CCT8 EBNA1BP2 NPM1 RAD51AP1 CCT4 KIF2C CKS1B DSCC1 ILF2 MCM2 KNSTRN GMNN PAICS HMMR
RFC3 PAK1IP1 TCP1 EXO1 TRIP13 XRCC6 CENPA NCAPH PCNA STIP1 PA2G4 BUB1 KIF4A RRM1 BUB1B MELK TTK CCT2 CSE1L HSPD1 MIS18A CDC20 FEN1 CCNA2 GART
DTL
